microRNA set: PNPLA8
Species: Homo sapiens
Database: miEAA, NPInter mature

microRNAs (72):
hsa-miR-101-3p hsa-miR-10a-3p hsa-miR-1224-3p hsa-miR-126-3p hsa-miR-1267 hsa-miR-1305 hsa-miR-130a-3p hsa-miR-142-3p hsa-miR-146a-3p hsa-miR-146b-3p hsa-miR-181b-3p hsa-miR-182-3p hsa-miR-200a-3p hsa-miR-200b-3p hsa-miR-203a-3p hsa-miR-21-3p hsa-miR-23a-3p hsa-miR-23b-3p hsa-miR-23c hsa-miR-27a-3p hsa-miR-27b-3p hsa-miR-29b-2-5p hsa-miR-300 hsa-miR-302c-3p hsa-miR-31-3p
hsa-miR-3117-3p hsa-miR-3119 hsa-miR-3131 hsa-miR-3135a hsa-miR-3140-3p hsa-miR-3143 hsa-miR-3163 hsa-miR-3169 hsa-miR-320e hsa-miR-331-3p hsa-miR-338-3p hsa-miR-342-3p hsa-miR-369-3p hsa-miR-374c-5p hsa-miR-375-3p hsa-miR-376b-3p hsa-miR-381-3p hsa-miR-421 hsa-miR-4262 hsa-miR-4272 hsa-miR-4315 hsa-miR-466 hsa-miR-489-3p hsa-miR-494-3p hsa-miR-505-3p
hsa-miR-548a-5p hsa-miR-548b-3p hsa-miR-548c-3p hsa-miR-548d-3p hsa-miR-548h-5p hsa-miR-548i hsa-miR-548j-5p hsa-miR-548l hsa-miR-548w hsa-miR-551b-3p hsa-miR-559 hsa-miR-5590-3p hsa-miR-578 hsa-miR-587 hsa-miR-610 hsa-miR-611 hsa-miR-655-3p hsa-miR-664a-3p hsa-miR-670-5p hsa-miR-770-5p hsa-miR-9-3p hsa-miR-944
